Disease: Rotavirus Infections
Species: Homo sapiens
Database: DisGeNET, all sources
UMLS: C0035869
Class: Disease or Syndrome

Score below 0.1, mostly text-mined (84):
PRSS57, TLR3, SH2D3C, EIF4G1, FUT2, IL6, IL10, PITX2, MAPK1, NR2F2, ANGPTL1, ACTR1A, ARFRP1, APOBEC2, ACTB, CD40, CRK, CRP, MAPK14, EGF, EIF4A2, EIF4E, EIF4EBP1, EPHB2, ERN1,
ACKR1, HP, HSPA8, IFNA1, IFNA13, IFNG, IL2, IL4, CXCL8, IRF1, IRF7, JUN, SMAD3, MT-CO1, MT-CO2, MYD88, PIK3CA, PIK3CB, PIK3CD, PIK3CG, MAPK3, MAPK8, MAP2K7, PTGS1, PTGS2,
RAC1, SPP1, STAT1, STIM1, TLR2, TLR4, TNF, TP53, XBP1, AIMP2, CD83, GRAP2, NUP155, G3BP1, AHSA1, MMRN1, ATF6, ZC3H7B, RNF19A, POLDIP2, AGO2, IL22, TLR7, TLR8, MAVS,
IFIH1, ZBP1, NLRC5, NLRP3, ARHGAP42, MIRLET7G, MIR142, MIR525, MTCO2P12
